utilization of carbon source: decreased (oleic acid)
Saccharomyces cerevisiae S288C, Saccharomyces Genome Database phenotype annotations

Parent terms: is a utilization of carbon source: decreased

Genes whose perturbation gives this phenotype (18):
- SOH1 (mediator complex subunit SOH1): null, classical genetics PMID:19056732
- IDP3 (isocitrate dehydrogenase (NADP(+)) IDP3): null, classical genetics PMID:9450993; null, classical genetics, Liquid oleic acid medium, generation time increased from 8 hours (WT) to 12 hours (idp3) PMID:9452501
- PXA1 (ATP-binding cassette long-chain fatty acid transporter PXA1): null, classical genetics PMID:7597071
- SRB8 (Srb8p): null, classical genetics PMID:19056732
- POT1 (acetyl-CoA C-acyltransferase): null, classical genetics PMID:8125978
- GTO1 (omega-class glutathione transferase): null, classical genetics PMID:16936141
- GPX1 (glutathione peroxidase GPX1): null, classical genetics PMID:22659048
- PEX11 (Pex11p): null, classical genetics PMID:7721939
- PEX13 (peroxin PEX13): null, classical genetics, reduced growth in oleic acid medium PMID:40739340; reduction of function, classical genetics, reduced growth in oleic acid medium PMID:40739340
- PGD1 (Pgd1p): null, classical genetics PMID:19056732
- FIS1 (Fis1p): null, classical genetics, elevated temperature (37°C), clear growth retardation relative to wt at 37°C when grown using oleic acid-containing medium PMID:40175596
- PXA2 (ATP-binding cassette long-chain fatty acid transporter PXA2): null, classical genetics PMID:8876235
- TES1 (palmitoyl-CoA hydrolase): null, classical genetics PMID:19830908
- ZNF1 (DNA-binding domain containing protein): null, classical genetics, nonfermentable carbon source PMID:25673751
- CTA1 (catalase A): null, classical genetics PMID:22659048
- DOA4 (ubiquitin-specific protease DOA4): null, classical genetics PMID:21665945
- PEX39 (peroxin PEX39): null, classical genetics, reduced growth in oleic acid medium but similar fitness in glucose-containing medium PMID:40739340; overexpression, classical genetics, reduced growth in oleic acid medium but similar fitness in glucose-containing medium PMID:40739340; reduction of function, classical genetics, reduced growth in oleic acid medium PMID:40739340
- SEN1 (DNA/RNA helicase SEN1): unspecified, classical genetics, growth is impaired by oleic acid, indicative of a peroxisomal defect PMID:27718307
